GO term: (2E)-enoyl-CoA hydratase activity
Species: Drosophila melanogaster
Database: Gene Ontology annotations
Description: Catalysis of the reaction: a (3R)-3-hydroxyacyl-CoA = a (2E)-enoyl-CoA + H2O.
Identifier: GO:0080023
Synonyms: (3R)-3-hydroxyacyl-CoA dehydratase activity; 3R-hydroxyacyl-CoA dehydratase activity
Parent terms: is a 3-hydroxyacyl-CoA dehydratase activity
Child terms with annotated genes: very-long-chain (3R)-3-hydroxyacyl-CoA dehydratase activity (2)
Aspect: molecular function
Evidence codes: IDA direct assay; IEA electronic annotation

Genes annotated directly (1):
- Mfe2 (peroxisomal Multifunctional enzyme type 2): enables, IDA PMID:21320074; IEA

Further genes annotated to more specific terms (2):
- Hacd1 (3-hydroxyacyl-CoA dehydratase 1)
- Hacd2 (3-hydroxyacyl-CoA dehydratase 2)
